3'-phosphoadenosine 5'-phosphosulfate transport
Arabidopsis thaliana, Gene Ontology annotations

The directed movement of 3'-phosphoadenosine 5'-phosphosulfate, a naturally occurring mixed anhydride synthesized from adenosine 5'-phosphosulfate, into, out of or within a cell, or between cells, by means of some agent such as a transporter or pore.

Identifier: GO:0046963
Synonyms: 3'-phosphoadenosine 5'-phosphosulphate transport; adenosine 3'-phosphate 5'-phosphosulfate transport; PAPS transport
Parent terms: is a purine ribonucleotide transport; is a adenine nucleotide transport; is a sulfur compound transport
Child terms with annotated genes: 3'-phospho-5'-adenylyl sulfate transmembrane transport (4)
Aspect: biological process
Evidence codes: IBA biological aspect of ancestor

Genes annotated directly: involved in, IBA (4):
AT1G12600 AT5G59740 UTR2 UTR5
